Organism: Mus musculus
Source: DoRothEA, low-confidence levels D and E
Confidence scale: A (highest, curated) to E (lowest, predicted from motifs or co-expression)

Confidence E, positive mode of regulation (880):
Map4k2, Qng1, Adora2a, Agrn, Zfp287, Poli, Ntpcr, Cabp7, Gnptab, Dmrta2, Zfp524, Idh1, Tmem201, Mtx3, Tollip, Nagpa, Zfp429, Dennd1b, Magee1, Mgme1, Gna13, Crot, Usp51, Utp3, Ddx21,
Mcm2, Ppp1r1a, Ckap2, Slc24a1, Ints14, Tmem254, Scp2, Hpf1, Rarg, Sumo3, Mrps23, Fancm, Cntfr, Eid1, Galnt1, Caln1, Zbtb6, Nup37, Slc35a5, Zcrb1, Jade2, Zik1, Rapgef3, Nop9, Spsb3,
Zfp64, P2ry13, Rnf170, Oard1, Rcbtb2, Ermardl2, Osgepl1, Tmem60, Apc, Zfp28, Lyplal1, Ddx3x, Tmem61, Exoc1, Qrich1, Pals2, Hadh, Txndc15, Elovl5, Rwdd2b, Fundc1, Abraxas1, Cdc40, Lrrc75a, Spmip4,
Lrrc20, Gba1, Arid3a, Dffb, Slc12a4, Trmt2a, Commd2, Cep120, Zdhhc5, Aak1, Chtf8, Impact, Bmal1, Cyp2r1, Fbxl16, Pcbd2, Trim2, Lpxn, Mrpl45, Lsr, Zfp738, Ripk4, Rrp1, Zfp455, Vps26b,
Rnft1, Rhpn2, Fastkd3, Tex264, Nrxn2, Tmem17, Atrn, Rest, Bsn, Rbm43, Pex11b, Gdf10, Smarce1, Mtmr3, Patz1, Erg, Pds5a, Lrrc75b, Slc25a40, Msl3, Vps50, Cdk5, G6pc3, Alg10, Fbxl19,
Tcf19, Adamts4, Dip2a, Mtus1, Brcc3, Adamts16, Slc9a3, Fam50b, Ptprf, Parp4, Tcfl5, Aggf1, Casp8ap2, Glce, Sgo2a, Fgfr1op2, Erbb2, Cbr4, Phkb, Uvssa, Hdhd2, Dleu7, Cers4, Sap30l, Dlg1,
Arl6ip6, Mettl14, Armcx5, Hexim1, Rbbp9, Klhl7, Slc29a1, Dsn1, Pbld2, Washc3, Myo9b, Flt1, Acadsb, Zfp422, Lmf1, Gart, Pigp, Paqr8, Slc9a6, Trmt2b, Tbc1d5, Usp27x, Gsk3b, Tceal8, Vopp1,
Tle3, Zfp59, Srd5a1, Fbn1, Arv1, Primpol, Zfp641, Ccar1, Ndrg3, Fbln1, Fancf, Cend1, Tlr3, Ppcs, Samm50, Cox11, Zfp362, Ift38, Cul5, Eif3b, Tram1l1, Kdm6a, Akap1, Hk1, Onecut3,
Igdcc3, Camk2g, Dsel, Zfp595, Nudt12, Efcab11, Rcbtb1, Tmc2, Lhfpl4, Syne2, Ccdc51, Prim2, Ada, Fut8, Ankrd33b, Ppp2r5c, Usp46, Cyb5rl, Bloc1s5, Rock2, Zfy2, Herc6, Scrn3, Pdik1l, Kbtbd6,
Zfp174, Palm, Ncoa2, Gas7, Setdb2, Fhl2, Haus1, Dennd10, Pex2, Cyb5d2, Wif1, Gsap, Icam4, Rnf13, Ehmt2, Akap3, Ppm1a, Cplane1, Lnpk, Dcaf15, Rab3il1, Itgae, Prrg1, Mrgbp, Zfp60,
Actn1, Lrig3, Cnot7, Bphl, Abhd15, Dlc1, Mppe1, Slc40a1, Lonrf1, Smarcal1, Klhl9, Ube2e3, Appl1, Mvb12b, Jkampl, Ppp1r8, Alkbh8, Cyb561, Ermap, Chrna7, Fiz1, Mtbp, Eif4ebp2, Exo5, D1Pas1,
Asf1a, Egr2, Ppp1r3g, Map3k12, Spdl1, Clpsl2, Msh6, Snx6, Dclk1, Ptch1, Timm22, Get1, Tm7sf3, Auts2, Sufu, Zfp607b, Gjc1, Zfp58, Poc5, Stambp, Tmem62, Mis18a, Casp6, Fam217b, Rmdn1,
Rab30, Nkx2-9, Cyb561d1, Pip4p2, Pprc1, Pcna, Fitm2, Has3, Grin2a, Zbtb18, Sh3gl2, Dscc1, Rad17, Zfp87, Atl1, Ntmt1, Tmem14a, Rae1, Slc35e3, Zfp493, Trim21, Zfp82, Fads2, Hnmt, Phax,
Rbm45, Rtn3, Slc25a22, Bcdin3d, Mtnap1, Garem1, Arhgap8, Fosl2, Ifit2, Sdc4, B4gat1, Zbed3, Rinl, Hps3, Slc66a3, Coa5, Arfrp1, Ppa1, Upf3a, Ccne1, Gapt, Krcc1, Zfp456, Bicd1, Mad2l1bp,
Mettl18, Mtif2, Klrg1, Pter, Papss1, Pofut1, Klhl12, Asb8, Mapkapk2, Slc25a46, Rtn4r, Fam13c, Cxadr, Cmtr2, Faim, Stt3b, Pparg, Gnb1, Hectd3, Elmod2, Ptcd2, Lrp8, Ankrd46, Msh2, Creb1,
Rgs12, Hirip3, Samd11, Prr19, Commd9, Dtd2, Syt9, Faiml, Hif1an, Shisa6, Pde9a, Dolpp1, Kdm4d, Zfx, Wdsub1, Atxn7l3b, Nup43, Cmpk2, Fam168a, Scaf4, Exd2, Fig4, Eri2, Haus3, Socs6,
Smarca2, Pip4k2b, Kcnq5, C2cd5, Ythdf1, Cdca7l, Rubcnl, Edrf1, Atg4c, Epha8, Dhx8, 6430571L13Rik, Dnah8, Aldh3a2, 1110059G10Rik, Sgo2b, Tmem39b, Ccdc88a, Gabpa, Gle1, Zfp62, Tpst1, Zfp36l1, Nif3l1, Khk,
Adgra3, Dyrk1a, Skida1, Angel2, Ldlrap1, Ubl4a, Zfp626, Sac3d1, Yrdc, Chic2, Rwdd3, Cfap20dc, Tmem191, Trmt1l, Zfp874b, Ift25, Lrrc28, Ldah, Rgs6, Etaa1, Ndufaf6, C1galt1, Irf4, Ccdc77, Tnrc6b,
Tef, Synj2bp, Shfl, Sim2, Tceanc, B3galt4, Syt12, Zfp512b, Kank2, Casp2, Bbs10, Prkacb, Mta3, Tmem169, Insc, Gorab, Ankmy2, Phldb3, Gadd45b, Cebpg, Iqsec1, Jak1, Heyl, Atf7ip, Zfp953,
Ift70b, Pcyox1, Elavl3, Lipa, Gtf2e1, Smim19, Pxdn, Sdcbp2, Ift70a2, Chm, Ca7, Pxmp4, Fermt2, Mtmr7, Bod1, Rag1, Cpox, Plk4, Mettl25, Mblac2, Scyl3, Tbc1d13, Ccdc89, Nhlrc3, Ccdc6,
Pde12, Zfp94, Ankib1, Cdc23, Henmt1, Galnt11, Fbxo9, Kat14, Kcnf1, Sdc1, Vegfa, Rtp4, Prmt2, Aldh7a1, Wiz, Nudt6, Ctdspl, Emid1, Dus4l, Dnajc5, Sinhcaf, Rab10, Bmf, Erlin2, Pla2g12a,
Arpin, Klhdc10, Dip2c, Ncapd2, Gtpbp3, Ago4, Kdm1a, Ttc8, Ramp2, Smim7, Cdkn1a, Zfyve28, Epha5, Ntsr1, Entpd6, Glod4, Clstn1, Zfp623, Crebl2, Ppp1r3e, Pigv, Eps8l2, Irak1bp1, Svil, Washc5,
Trpm3, Pias4, Megf6, Ago1, Kctd18, Ncam2, Entrep2, Ermard, Hspa1l, Dusp19, Daxx, Fam120c, Ranbp6, Ufl1, Cenpo, Ldlrad4, Zfp180, Nbn, Rap2c, Rrm2, Hspa2, Limch1, Thumpd1, Zfp740, Trpm7,
Hira, Taok3, Champ1, Mterf1a, Fbxl17, Mboat2, Krit1, Slc8a1, Tfcp2, Ajuba, Anapc4, Bicral, Dhfr, Tirap, Nudt7, Ndufb6, Kmt5b, Cog6, Vsig10, Aste1, Plag1, Cdk11b, Brox, Zfp72, Kif20b,
Mrfap1, Zfp14, Usp30, Zfp69, Dennd11, Slc35e2, Osbpl5, P3h3, Pbld1, Clu, Samd10, Acbd5, Dbr1, Jkamp, Pwp2, Prmt6, Adam11, Pitpnm3, Rbl1, Pvr, Tmc7, Nop56, Pdcl, Nedd4, Coxfa4,
Zfp85, Marchf8, Smad2, Hvcn1, Rnaseh2a, Abcd3, Sptb, Dbt, Prim1, Heatr6, Fam53a, Vangl1, Sdf4, Clip4, Cacng4, Ankrd29, Dnajc13, Zfp541, Cebpb, Phf5a, Tcaim, Arb2a, Kif11, Skp2, Eif2ak4,
Alox5, Phyhipl, Tdp2, Rasa1, Atp2b2, Espl1, Zkscan6, Plcb4, Tmem143, Prkcz, Tcf15, Glcci1, Ndufv2, Ptpn4, Slc37a1, Stmnd1, Nt5dc1, Zkscan5, Smchd1, Pigc, Slf2, Kcnk15, Cilk1, Gopc, Arhgef6,
Hfe, Lancl1, 5730455P16Rik, Ssbp4, Hacd4, Zfp273, Rras2, Rcc1, Rgs19, Dnajc28, Bpnt1, Leprot, Gpr153, Fignl1, Napepld, Adm, Sephs1, Xpot, Lrrcc1, Rad51d, Ttll1, Nsl1, Lacc1, Vma22, Npc1,
Tiam1, Zfy1, Mknk2, Cacna1d, Eif4e3, Amz2, Carf, Slc4a4, Gins1, Elp6, Dclre1a, Zfp607a, Zfp397, Zfp457, Zfp213, Egln2, Wnt7a, Pclaf, Mpped2, Irx4, Ndufv3, Rtf1, Stx7, Lyrm2, Numa1,
Rbbp4, Usp6nl, Kcnj12, Msl2, Wfdc3, Rhobtb1, AU015836, Mrps14, Htatsf1, Ccdc138, Ypel1, Odad1, Iars2, Abca5, Mcfd2, Macf1, Alkbh4, Dstyk, Zfp708, Sike1, Gadl1, Adarb2, Csrnp1, Sox11, Nckipsd,
Gli3, Cd84, Hltf, Trmt10a, Fpgt, Tceanc2, Larp7, Vps26a, Zkscan3, Rassf4, Map10, Zbtb22, Ccdc112, Inpp5b, Smarcad1, Tmem106b, Dhx35, Tacc1, Etfbkmt, Nefl, Fech, Ybx3, Saxo6, Prkx, Pcyox1l,
Glipr2, Ate1, Csrnp3, Abhd10, Maml3, Lactb2, Pdzd11, Tasor, Zswim5, Tapt1, Caprin1, Ttyh3, Ehhadh, Prr12, Ercc4, Stub1, Zfp850, Ndufb11b, Atp23, Kbtbd7, Rcan3, Paqr4, Mrtfb, Ndufb11, Tbc1d14,
Dck, Chchd4, Emc4, Ppm1h, Snx30, Fam20c, Arhgap25, Frs2, Tubgcp3, Zc3h13, Mrs2, Pigb, Ash2l, Xkr4, Trub1, Mfsd11, Zkscan4, Hsdl1, Dgcr6, Hunk, Tmem19, Pkn2, Nubpl, Gpr157, Nbl1,
Pex12, Enox2, Ski, Elac1, Dnase2a, Ift70a1, Znrd2, Slc13a3, Tpm1, Cyp2u1, Rsl1, Spred1, Spast, Hemk1, Prtg, Rps6ka3, Crkl, Igfbp7, Lyrm7, Cul4b, Mterf1b, Atad3a, Trappc10, Dclre1b, Zmym3,
D5Ertd579e, Zfp874a, Sacs, Vps33a, Mad2l1, Slc6a1, Adra2c, Dpp8, Dazap1, Dis3l, Rftn1, Nin, Cacng2, Top1, Ccdc9, Plpp6, Zfp618, Zbtb25, Coro1a, Alad, Hectd1, Lgi2, Smc2, Mipep, Heatr5b,
Cds2, Hif1a, Ctcf, Ncapg2, Bbs2

Transcription factor: Zbtb14 (zinc finger and BTB domain containing 14)
